# Arterioles, Brain

Organism: Mus musculus
Source: singleCellBase
Tissue: Brain

Markers, PMID 30283141 (3):
Efnb2, Bmx, Jag1

Papers: Single-cell transcriptomics of 20 Mouse organs creates a Tabula Muris
